GO term: inosine transport
Species: Macaca mulatta
Database: Gene Ontology annotations
Description: The directed movement of the purine ribonucleoside inosine, also known as hypoxanthine riboside, into, out of or within a cell, or between cells, by means of some agent such as a transporter or pore.
Identifier: GO:0035340
Synonyms: hypoxanthine riboside transport
Parent terms: is a nucleoside transport
Aspect: biological process
Evidence codes: IEA electronic annotation

Genes annotated directly (3):
- SLC28A2 (solute carrier family 28 member 2): involved in, IEA
- SLC29A2 (solute carrier family 29 member 2): involved in, IEA
- SLC29A3 (solute carrier family 29 member 3): involved in, IEA
